Relations of Homo sapiens HCK in curated interaction databases, through Pathway Commons

HCK interacts with ABI1 (IntAct) [PMID 20598684]; ABL1 (IntAct/BioGRID/HPRD) [PMID 9407116, 10849448]; ABL2 (IntAct/BioGRID/HPRD) [PMID 12748290, 21988832]; ACTB (IntAct/BioGRID/HPRD) [PMID 12029088, 17868192]; ADAM10 (IntAct) [PMID 25036101]; ADAM12 (IntAct) [PMID 25825872]; ADAM15 (IntAct/BioGRID/HPRD) [PMID 11741929, 16374509, 25825872]; ADAM19 (IntAct) [PMID 25825872]; ADAM22 (IntAct) [PMID 17141806]; ADCK2 (IntAct/BioGRID) [PMID 32707033]; AGK (HPRD) [PMID 16169070]; AGR2 (IntAct/BioGRID) [PMID 32296183]; AKAP12 (IntAct/BioGRID) [PMID 31980649]; ALOX5 (IntAct) [PMID 24860872]; ANLN (BioGRID) [PMID 31586073]; APP (BioGRID) [PMID 21832049]; AR (IntAct/BioGRID) [PMID 24728074]; ARRB1 (HPRD) [PMID 10973280]; ASAP1 (IntAct/HPRD) [PMID 12029088, 16636290]; BAG2 (IntAct/BioGRID) [PMID 31980649]; BCAR1 (BioGRID/HPRD) [PMID 9020138]; BCR (BioGRID/HPRD) [PMID 9178913, 10849448, 12592324]; BPIFA1 (IntAct/BioGRID) [PMID 32296183]; BTK (IntAct/BioGRID/HPRD) [PMID 8058772, 32707033]; C1orf74 (BioGRID) [PMID 33961781].
HCK interacts with CASK (IntAct/BioGRID) [PMID 32707033]; CBL (IntAct/BioGRID/HPRD) [PMID 8995358, 10092522, 11896602, 22974441]; CCDC88B (IntAct/BioGRID) [PMID 32296183]; CCR3 (BioGRID/HPRD) [PMID 10527858]; CD177 (IntAct) [PMID 21193407]; CD2AP (IntAct/HPRD) [PMID 12029088]; CDC37 (IntAct/BioGRID) [PMID 11413142, 31980649, 32707033]; CDK9 (IntAct/BioGRID) [PMID 31980649]; CHD3 (IntAct/BioGRID) [PMID 31980649]; CHD4 (IntAct/BioGRID) [PMID 31980649]; CHD5 (IntAct/BioGRID) [PMID 31980649]; CHST15 (BioGRID/HPRD) [PMID 10749872]; CNPY3 (BioGRID) [PMID 36966971]; CREBBP (BioGRID) [PMID 22364282]; CRKL (IntAct/BioGRID) [PMID 23397142]; CSF2RB (HPRD) [PMID 9195918, 11823534]; CSF3R (BioGRID/HPRD) [PMID 9790917]; CSK (HPRD) [PMID 11976726]; CTAG1A (IntAct/BioGRID) [PMID 32296183]; CTAG1B (IntAct/BioGRID) [PMID 32296183]; CYB5D2 (IntAct/BioGRID) [PMID 32296183]; CYSRT1 (IntAct/BioGRID) [PMID 32296183]; DIAPH1 (IntAct) [PMID 19234535]; DNM2 (IntAct/HPRD) [PMID 12029088]; DOK1 (BioGRID/HPRD) [PMID 11071635].
HCK interacts with DOK2 (HPRD) [PMID 10428862]; DPP7 (IntAct/BioGRID) [PMID 31980649]; EGFR (IntAct/BioGRID) [PMID 23397142, 24658140, 25402006, 31980649]; ELMO1 (IntAct/BioGRID/HPRD) [PMID 12029088]; ERBB2 (BioGRID) [PMID 22973453]; ERBB3 (IntAct/BioGRID) [PMID 16273093, 22973453]; ERBB4 (BioGRID) [PMID 22973453]; EVL (IntAct) [PMID 12029088]; FASLG (IntAct/BioGRID) [PMID 19807924]; FCGR1A (BioGRID/HPRD) [PMID 8064233]; FCGR2A (HPRD) [PMID 9268059]; FHL2 (IntAct/BioGRID) [PMID 21516116]; FHL5 (IntAct/BioGRID) [PMID 32296183]; FLT1 (IntAct/BioGRID) [PMID 23397142]; FLT3 (BioGRID) [PMID 16684964]; FRS3 (IntAct/BioGRID) [PMID 25814554]; FXR1 (IntAct/BioGRID) [PMID 31980649]; GAB1 (IntAct/BioGRID) [PMID 24728074]; GOPC (IntAct/BioGRID) [PMID 25416956, 32296183]; GP6 (IntAct/DIP) [PMID 19940238]; GRB14 (IntAct/BioGRID) [PMID 25814554]; HEXIM1 (BioGRID) [PMID 29845934]; HNRNPC (IntAct/BioGRID) [PMID 31980649]; HNRNPCL1 (IntAct/BioGRID) [PMID 31980649]; HNRNPK (IntAct/HPRD) [PMID 12029088].
HCK interacts with HSF2BP (IntAct/BioGRID) [PMID 32296183]; HSP90AA1 (IntAct/BioGRID) [PMID 22939624, 31980649, 32707033]; HSP90AB1 (IntAct/BioGRID) [PMID 22939624, 31980649, 32707033]; HSP90AB2P (IntAct/BioGRID) [PMID 31980649]; HSP90AB3P (IntAct/BioGRID) [PMID 31980649]; HSPA1A (BioGRID) [PMID 31980649]; HSPA1B (BioGRID) [PMID 31980649]; HSPA5 (IntAct/BioGRID) [PMID 31980649]; HSPA6 (IntAct/BioGRID) [PMID 31980649]; HSPA7 (BioGRID) [PMID 31980649]; HSPA8 (IntAct/BioGRID) [PMID 31980649]; HSPA9 (IntAct/BioGRID) [PMID 31980649]; HSPB1 (IntAct/BioGRID) [PMID 31980649]; IL6ST (BioGRID/HPRD) [PMID 9406996, 11689697]; IMPDH2 (IntAct/BioGRID) [PMID 31980649]; INCA1 (IntAct/BioGRID) [PMID 32296183]; INPP5D (IntAct/HPRD) [PMID 12029088]; IRAK2 (IntAct/BioGRID) [PMID 32707033]; IVNS1ABP (IntAct/BioGRID) [PMID 31980649]; KHDRBS1 (BIND/IntAct/BioGRID/HPRD) [PMID 11278465, 12029088, 17141806, 22641034, 22745667]; KIF14 (BioGRID) [PMID 31586073]; KIT (IntAct/BioGRID/HPRD) [PMID 11071635, 24728074]; KPRP (IntAct/BioGRID) [PMID 32296183]; KRT31 (IntAct/BioGRID) [PMID 32296183]; KRT34 (IntAct/BioGRID) [PMID 32296183].
HCK interacts with KRT35 (IntAct/BioGRID) [PMID 32296183]; KRT36 (IntAct/BioGRID) [PMID 32296183]; KRT40 (IntAct/BioGRID) [PMID 25416956, 32296183]; KRTAP1-1 (IntAct/BioGRID) [PMID 32296183]; KRTAP1-3 (IntAct/BioGRID) [PMID 32296183]; KRTAP10-7 (IntAct/BioGRID) [PMID 32296183]; KRTAP10-8 (IntAct/BioGRID) [PMID 32296183]; KRTAP10-9 (IntAct/BioGRID) [PMID 25416956, 32296183]; KRTAP3-1 (IntAct/BioGRID) [PMID 32296183]; LARP7 (BioGRID) [PMID 29845934]; LCK (IntAct/BioGRID) [PMID 32707033]; LCP2 (IntAct/HPRD) [PMID 12029088]; LETMD1 (IntAct/BioGRID) [PMID 25814554]; LGALS1 (BioGRID) [PMID 36736316]; LMNA (BioGRID) [PMID 24623722]; LRPPRC (IntAct/BioGRID) [PMID 31980649]; LYN (IntAct/BioGRID) [PMID 31980649, 32707033]; MAGEB2 (IntAct/BioGRID) [PMID 31980649]; MAP4K5 (IntAct/BioGRID) [PMID 20936779]; MDK (IntAct/BioGRID) [PMID 32296183]; MDM2 (BioGRID) [PMID 25624478]; MED28 (IntAct/BioGRID) [PMID 16964398]; MET (IntAct/BioGRID) [PMID 24728074]; MFSD10 (HPRD) [PMID 12029088]; MID2 (IntAct/BioGRID) [PMID 32296183].
HCK interacts with MKRN3 (IntAct/BioGRID) [PMID 32296183]; MRPS2 (IntAct/BioGRID) [PMID 32707033]; MTUS2 (IntAct/BioGRID) [PMID 25416956, 32296183]; NBPF19 (BioGRID) [PMID 32296183]; NCL (IntAct) [PMID 12029088]; NGEF (IntAct/BioGRID) [PMID 25814554]; NLRP12 (IntAct) [PMID 32226298]; NOTCH2NLA (IntAct/BioGRID) [PMID 25416956, 32296183]; NOTCH2NLC (IntAct) [PMID 32296183]; OLIG1 (IntAct/BioGRID) [PMID 25814554]; PAK2 (IntAct/BioGRID/HPRD) [PMID 16374509]; PDCD6IP (IntAct) [PMID 20670214, 22641034]; PECAM1 (BioGRID/HPRD) [PMID 10858437]; PGAM5 (IntAct/BioGRID) [PMID 31980649]; PIK3CB (IntAct/BioGRID/HPRD) [PMID 12029088, 23397142, 25241761]; PIK3R1 (IntAct/HPRD) [PMID 12029088]; PIK3R2 (IntAct/HPRD) [PMID 12029088]; PIK3R3 (IntAct/BioGRID) [PMID 25814554]; PLAUR (DIP/HPRD) [PMID 9417082, 11097855]; PLCG1 (IntAct/BioGRID/HPRD) [PMID 10586033, 23397142]; PLCG2 (HPRD) [PMID 12181444]; PLEKHG4 (IntAct/BioGRID) [PMID 32296183]; PNMA1 (IntAct/BioGRID) [PMID 32296183]; PRPS1 (IntAct/BioGRID) [PMID 31980649]; PRPS2 (IntAct/BioGRID) [PMID 31980649].
HCK interacts with PRPSAP1 (IntAct/BioGRID) [PMID 31980649]; PRPSAP2 (IntAct/BioGRID) [PMID 31980649]; PRRG4 (IntAct/BioGRID) [PMID 23873930]; PRSS21 (HPRD) [PMID 12029088]; PTK2 (IntAct/BioGRID) [PMID 25814554]; PXN (BioGRID) [PMID 36736316]; RALBP1 (IntAct/BioGRID) [PMID 31980649]; RAPGEF1 (BioGRID/HPRD) [PMID 14551197]; RASA1 (BioGRID/HPRD) [PMID 7782336]; RASA3 (BioGRID/HPRD) [PMID 7782336]; RBPMS (IntAct/BioGRID) [PMID 32296183]; RPL10 (BioGRID) [PMID 12138090]; RPL22 (IntAct/BioGRID) [PMID 31980649]; RPL37 (IntAct/BioGRID) [PMID 31980649]; RUFY1 (IntAct/BioGRID) [PMID 17868192]; SF3B3 (IntAct/HPRD) [PMID 12029088]; SH2B2 (IntAct/BioGRID) [PMID 32296183]; SH3BP1 (IntAct) [PMID 12029088]; SH3KBP1 (IntAct/BioGRID/HPRD) [PMID 12029088, 15707590]; SKAP2 (BioGRID/HPRD) [PMID 9837776, 29568343]; SOS1 (IntAct/BioGRID/HPRD) [PMID 12029088, 17141806, 23397142]; SPRR2A (IntAct/BioGRID) [PMID 18155796]; SRC (IntAct/BioGRID) [PMID 11896602, 32707033]; STAT3 (BioGRID/HPRD) [PMID 11940572, 12244095]; STK33 (IntAct/BioGRID) [PMID 32707033].
HCK interacts with TEKT4 (IntAct/BioGRID) [PMID 32296183]; TEPSIN (IntAct/BioGRID) [PMID 32296183]; TNK2 (BioGRID) [PMID 14506255, 21309750]; TOX2 (IntAct/BioGRID) [PMID 32296183]; TP73 (BioGRID) [PMID 17535448]; TRIM27 (IntAct/BioGRID) [PMID 32296183]; TRIP6 (IntAct/BioGRID) [PMID 32296183]; TRPV4 (BioGRID/HPRD) [PMID 12538589]; TSG101 (IntAct/HPRD) [PMID 12029088]; TXNDC12 (IntAct/BioGRID) [PMID 31980649]; UNC119 (BioGRID/HPRD) [PMID 12496276]; USP14 (BioGRID) [PMID 30425250]; USP39 (HPRD) [PMID 12029088]; VAV1 (HPRD) [PMID 9400828]; WAS (IntAct/BioGRID/HPRD) [PMID 12029088, 19234535]; WDCP (IntAct/HPRD) [PMID 12029088]; WFS1 (IntAct) [PMID 32814053]; WIPF1 (IntAct/BioGRID/HPRD) [PMID 12029088]; WNT2 (IntAct/BioGRID) [PMID 21988832]; ZSCAN4 (IntAct/BioGRID) [PMID 32296183].